Organism: Homo sapiens
Source: Probes & Drugs

Targets (16):
- MAPT (microtubule associated protein tau): biochemical pActivity 4.65
- CYP2C9 (cytochrome P450 family 2 subfamily C member 9): biochemical pActivity 6.1
- BLM (BLM RecQ like helicase): biochemical pActivity 4.4
- HSP90AA1 (heat shock protein 90 alpha family class A member 1): biochemical pActivity 4.78
- KCNMA1 (potassium calcium-activated channel subfamily M alpha 1): activator; biochemical pActivity 5.44
- NFO: biochemical pActivity 4.6
- CYP2C19 (cytochrome P450 family 2 subfamily C member 19): biochemical pActivity 6.9
- CYP3A4 (cytochrome P450 family 3 subfamily A member 4): biochemical pActivity 4.8
- KCNU1 (potassium calcium-activated channel subfamily U member 1): activator
- KMT2A (lysine methyltransferase 2A): biochemical pActivity 5.75
- CYP1A2 (cytochrome P450 family 1 subfamily A member 2): biochemical pActivity 5.4
- FTL (ferritin light chain): biochemical pActivity 4.7
- NPSR1 (neuropeptide S receptor 1): biochemical pActivity 5.4
- NFKB1 (nuclear factor kappa B subunit 1): biochemical pActivity 5.0
- AMPC: biochemical pActivity 5.85
- PMP22 (peripheral myelin protein 22): biochemical pActivity 4.12

Compound: NS-1619
